Organism: Homo sapiens
Source: GenCC gene-disease validity submissions

Genes (1):
- VMA21 (vacuolar ATPase assembly factor VMA21): strong (x-linked, Labcorp Genetics (formerly Invitae)) PMID:203547 PMID:16217076; supportive (x-linked, Orphanet) PMID:23315026; strong (x-linked, PanelApp Australia) PMID:23315026 PMID:25809233

Disease: X-linked myopathy with excessive autophagy
Identifier: MONDO:0010684
